Organism: Homo sapiens
Source: ChEA3 tissue library, innate immunity
Content: genes co-expressed with the factor in samples of this tissue

Co-expressed genes (300):
FOSB, FOS, NR4A2, ZFP36, BHLHE40, PER1, CCNL1, TAMALIN, CSRNP1, MCL1, KLF2, NR4A1, DUSP1, NRARP, CHMP1B, GZF1, MS4A4E, OXCT2P1, KLF10, PRDX3P1, ERMN, ZNF331, AC104650.1, LTB4R2, GALR2,
RGS1, ATP5MC1P1, AIFM3, FBXW4P1, MKNK2, RASGRP2, JOSD1, RGS17P1, STK17B, RELT, RP11-271K11.1, HSPE1P26, FOSL2, RP13-228J13.6, IER2, MYO15B, AMPD2, JUNB, RP13-228J13.8, PLEKHG2, ENHO, NDEL1, CHD1, AC092881.1, KLF3,
PRMT2IP, CASQ1, PHACTR1, GPR183, CLK1, KLF6, SNAI1, MNT, CFAP144P2, NANOGP4, CASKP1, RHOB, RP11-631M6.3, RP1-99E18.2, CLEC12B, SIGLEC20P, CH507-42P11.8, CASP9, UPK3A, C17orf107, CXCR4, RP11-9M16.3, MYLIP, PIGA, CHMP4BP1,
JMJD1C, NBPF10, RPL32P1, RP11-427P5.3, TSPOAP1, RBM39, DENND1A, VIPR1, CCNH, HACD4, MAML3, PLCL2, ATXN7, RP11-613F22.6, SYAP1, OTUD1, MSLN, SIK1, RP5-937E21.8, TATDN1P1, TAGAP, RP1-229K20.5, C11orf21, HLA-DPA2, RASSF5,
TENT4B, HMGN1P3, MAP4K1, AC125232.1, FRAT1, HIC1, NLRP3, RGS2, SPOPL, RNF138, TNRC18P1, CAPN3, CD1D, AKAP13, SLC4A3, GNA13, RP13-15M17.1, MPP7, ZNF503, TRMT6, TIPARP, RP11-452K12.6, CIDEB, NFKBIZ, PLEKHM1P1,
SLC24A4, TCEA3, TULP2, FLT3, TOB1, TAS1R1, ARHGEF6, HNRNPA1P49, RHOXF1, USP32P3, ARL4A, ELOCP19, DISC1, MYADM, FBXO33, GALNT3, CNTF, STX11, MAP3K8, RP11-437B10.1, CCDC88B, SMG1P2, AREG, EEIG2, PLCB2,
RARA, LDLRAD2, CHRM4, RP11-18B3.3, SH2B3, RP11-95I19.1, RAVER2, JUN, MTND4P15, AVPR2, JAK2, BICD1P1, NDUFB5P2, REC8, USP32P2, C9orf72, PTGER4, PLB1, MAP3K1, HSPE1P18, APAF1, RPLP1P13, TOP1MT, DNAH1, PABPN1L,
WDFY2, RP11-253I19.4, UVRAG, SIRAL2, EZR, SLC12A9, ARL4C, EIF2AK4, EOLA1, RASGRP4, VENTX, SPNS3, AC006195.2, RBM38, C5orf58, MSL2, TLR3, NBPF14, KLF11, ZNF276, TKTL2, LEKR1, GADD45B, NR4A3, RP11-272L13.4,
HAPSTR1, TRA2B, VCAN, ID2, NBPF26, ZNF394, MIDN, MTND3P23, ZXDC, LRRC70, UTF1, TES, ZNF800, RAP1GAP2, GARIN4, RP13-228J13.10, CTD-2207O23.3, SAMHD1, AC018867.1, PAK1, PDE4B, RPL9P29, COL6A4P2, RGL4, RASD2,
FBXW7, CDC14A, CELA2B, RBM44, DDIT3, NUP210, KLHL15, TLDC2, FEM1C, RNF139, HOXA5, TRABD, NBEAL2, CD55, CIITA, SLC10A2, BCLAF1, CD69, USP3, RP11-168J18.6, NOD2, RASGEF1A, AKNA, CD244, OXSR1,
PADI6, SIRT1, SRSF6, ARF6, PHGR1, C1orf162, U2AF1, HERPUD1, HLA-DPB2, PARVG, TENT5C, KCNC3, MTND4LP7, NFATC2, LRP5L, PDE2A, UNC119, RP11-19P22.10, SULF2, RAB11FIP1, ARL5A, JAML, OXCT2, MICAL2, DOCK2,
ELMO1, NBPF12, CCSER1, DOCK8, SIGLEC22P, RP13-104F24.1, OTULIN, RNF149, CD74, CYSLTR2, ARHGAP27, PTPN18, H3-3B, TSPAN32, SMG1P3, KRT17P1, RABGGTB, PRMT9, IRAG1, TLE3, YRDCP2, GABARAPL1, YPEL5, LTB4R, ZFC3H1

Transcription factor: KLF4 (KLF transcription factor 4)
